# HES4 (hes family bHLH transcription factor 4)

Organism: Homo sapiens
Source: ChEA3 tissue library, liver
Content: genes co-expressed with the factor in samples of this tissue

Co-expressed genes (300):
MAFK CASTOR3P CSGALNACT1 SAMD11 NKD2 USH1C NPDC1 PTDSS2 BACE2 CYBA DNER ASPHD1 LPCAT1 WNT10B AC234582.1 EEF1A2 MFSD12 GNB2 TMEM178B DOK4 TMEM163 RPS2 TBX1 PITPNM1 ZNF703
RP11-757F18.3 TMEM273 UNC5D HMG20B DAPK3 RP11-405A12.1 FAM167A IER5L HMX3 CBX8 FTSJ1 ATP6V0C PPP1R14B TGFBR1 SCX VASP CCN5 GTF2IRD1 KCNJ18 GALNTL6 OR2Z1 ARTN SPINK5 AC016717.1 PASD1
FOXN1 NYAP2 KIF26A BEGAIN MTMR9LP CTC-295J13.3 SCARA5 PLXND1 KCNF1 NRARP RP11-555K2.1 MICAL1 RHBDD2 FOLR1 AXIN1 MROH1 SSBP4 RPS6KA4 CHMP1A ENTREP1 PPDPF METRNL CCDC92B SLC41A3 SBK3
ALPI AC138647.1 RP1-258N20.3 FOXQ1 TAFA5 KRT80 INF2 BSG PDE4A PPIA PACS1 DLX4 TNFRSF12A HNRNPA1P38 SFXN3 SLCO1C1 ARHGEF16 NPEPL1 FZD10 IRS4 SPMAP2 SBNO2 AC007326.9 DMPK GIPC1
ART1 INPPL1 CRTC3 ZNF579 ATP1B3 MUC12 LRFN4 MROH5 OR51B4 KLHL29 OLFML2A PIEZO1 MN1 CTD-2108O9.4 MYO1E RHOT2 RNF182 DLL4 NFKB2 LYPD1 HAGHL SYNGR3 EIF1P4 RP6-24A23.6 PDLIM7
CIMAP1D IRF4 WDR13 PLP2 JUP HORMAD1 GLP2R COMTD1 SH3GL1 SH2B2 SPINK13 SLC16A14 RABEP2 CORO1B CLTB PDZD4 TBC1D28 CLCN7 MIER2 MAP2K2 LIMCH1 TOR4A KLC2 PLEKHN1 TRAF7
C2CD4C CDIPT PRAG1 FGF22 PNKP MAP7D1 SIRT6 LPAR2 TLE5 RPL35 C1QTNF5 RASD1 AHRR CRACR2B JUND RHBDF1 RPL7P3 AP5B1 MED22 RHOF ZMYND15 RNF44 NSMF MPP3 BCAR1
MCF2L TAF6 CHST8 TGIF1 JAG2 PKN3 CRIP2 SHKBP1 RP11-451F20.1 TMEM185B MAP3K10 UBALD2 LMTK1 WWC1 FSCN2 CRYBG2 FOXS1 SLC16A6 CRACDL SNRPA1 CD55 ID3 HSPD1P1 STX10 MED25
POLR2C IMPDH1 FSTL3 TELO2 HRAS WHRN SSH3 TRAF2 FAM81A CAPN15 KCNQ2 ARHGEF18 CDK16 TRIP10 FAM89B TBKBP1 AGRN ARPP21 SLCO3A1 MAP3K6 MATCAP1 CBX4 EN2 RP11-555K2.2 FTH1
DNAAF5 CTD-2228K2.2 OLR1 RGS11 CFAP119 METRN PFKFB2 AJM1 ARAP3 CSNK1G2 PWWP2B LTBP4 NR4A1 BRMS1 HSPB6 FBXL16 EHBP1L1 KCNK9 EXD3 YJU2B ACOT9 SRRM3 ITPR3 DPP7 GNAL
KRT86 DUSP4 EMD HOXC11 CEP72 PIK3C2B FCHO1 FOXE1 ZNF668 PLEKHG2 TRADD IQGAP1 YDJC CTD-2287O16.3 KIFC3 FBXW5 ZNF598 DGKZ DDA1 HCN2 MIDN CAMKK1 RAPGEF1 GOLGA2P7 ATP13A2
CALHM3 KIAA1549 ARHGAP27 RELL2 SIN3B TBC1D2 PPP1R13L ANKS6 CARD10 DRC4 PKN1 MEGF6 IGFL1P1 MEOX1 SLC7A5 MAPK12 RNF212 KMT5C CDC37 MYO1C CPNE2 SLC25A6 H1-10 CEBPB PAQR4
